Organism: Saccharomyces cerevisiae S288C
Source: Saccharomyces Genome Database phenotype annotations

Genes whose perturbation gives this phenotype (1):
- FPY1 (flavin adenine dinucleotide pyrophosphatase): null, classical genetics, nonfermentable carbon source | stationary phase, slight increase PMID:29902190

Phenotype: chemical compound accumulation: increased (FMN)
Parent terms: is a chemical compound accumulation: increased
